xanthine dehydrogenase activity
Caenorhabditis elegans, Gene Ontology annotations

Catalysis of the reaction: xanthine + NAD+ + H2O = urate + NADH + H+.

Identifier: GO:0004854
Parent terms: is a oxidoreductase activity, acting on CH or CH2 groups, NAD or NADP as acceptor
Aspect: molecular function
Evidence codes: IEA electronic annotation

Genes annotated directly (1):
- xdh-1 (xanthine dehydrogenase): enables, IEA
